abnormal neurophysiology (part 2 of 2)
Drosophila melanogaster, FlyBase phenotype annotations (phenotypic class, or the anatomical structure affected)

Phenotype that is any abnormality in the electrophysiological properties of some class of neurons, muscles or other anatomical structure of the nervous system. Examples of these phenotypes at the neuron class level include defects in spontaneous or evoked excitatory junction potential. Examples at a more gross anatomical level include abnormal retinal electrophysiology (e.g.- measured by an electroretinogram).

Identifier: FBcv:0000434
Synonyms: neurophysiology defective
Parent terms: is a phenotype
Aspect: phenotypic class

Genes whose perturbation gives this phenotype, continued:
- Dap160: Dap160<Q24> PMID:15260957
- Plc21C: Plc21C<A> (dominant) PMID:18448651; Plc21C<k31911> (dominant) PMID:18448651; Plc21C<k31911> (recessive) PMID:23185459
- hrp: hrp<1> (recessive)
- chk: chk<CRSPR> (third instar larval stage) PMID:29352169; chk<MB04207> (third instar larval stage) PMID:29352169
- nAChRalpha6: nAChRα6<DAS1> (larval stage) PMID:19944756
- Ank2: Ank2<f02001> PMID:22153373
- Appl: Appl<d> PMID:15976083; Appl<d> PMID:17331204
- dnc: Pde4<dnc-1> (adult stage) PMID:17363675; Pde4<dnc-2> PMID:14507965; Pde4<dnc-1> PMID:10729343; 9 more
- Oseg1 (Outer segment 1): Oseg1<10> PMID:15137945; Oseg1<179> PMID:15137945
- SiaT: Siat<S23> (larval stage) PMID:20445073
- sesB: sesB<org> (heat sensitive) PMID:14668379; sesB<1> PMID:15281071; sesB<1> PMID:16648587
- pasha: pasha<6B3> (adult stage, somatic clone) PMID:21947201
- Smg6: Smg6<292> PMID:20826458
- sni: sni<1> (adult stage) PMID:40108451
- Klp64D: Klp64D<k5> (recessive) PMID:14521834; Klp64D<k5> (recessive) PMID:21233284
- Vps29: Vps29<1> (larval stage) PMID:32286230; Vps29<1> (adult stage, progressive, somatic clone) PMID:32286230; Vps29<1> (adult stage) PMID:32286230
- ato (atonal): ato<1> PMID:10934246; ato<1> PMID:19102128
- Syp: Syp<e00286> (third instar larval stage) PMID:25171887
- hiw: hiw<ND8> PMID:18716220; hiw<ND8> PMID:16815332; hiw<EMS> PMID:10839352; 1 more
- Mp: Mp<f07253> (larval stage) PMID:31810838
- dor: dor<36> (third instar larval stage) PMID:25422373; dor<35> (third instar larval stage) PMID:25422373; dor<36> (somatic clone) PMID:25422373; 2 more
- Gr9a: Gr9a<1> (adult stage) PMID:35346814
- axo: axo<P12> (recessive, heat sensitive) PMID:10037607
- Synj: Synj<e02597> (adult stage, somatic clone) PMID:26659849; Synj<1> (adult stage, somatic clone) PMID:28331029; Synj<R258Q> (larval stage) PMID:40178224; 2 more
- Ypel (Yippee-like): Ypel<T1-8> (larval stage) PMID:32461240
- Zmynd10: Zmynd10<EY10866> (adult stage) PMID:22939627
- sd-2: sd-2<29> (somatic clone) PMID:14504225; sd-2<16> (somatic clone) PMID:14504225; sd-2<20> (somatic clone) PMID:14504225; 1 more
- Bmcp: Bmcp<BG02446> (adult stage) PMID:22939627
- wcy: wcy<C> (adult stage, somatic clone) PMID:26812014; wcy<A> (adult stage, somatic clone) PMID:26812014; wcy<D> (adult stage, somatic clone) PMID:26812014
- Rab19: Rab19<Gal4-KO> (adult stage) PMID:33666175
- dtr: dtr<P212> PMID:12196539
- nan (nanchung): nan<36a> PMID:17994098; nan<dy5> PMID:12819662; nan<36a> PMID:19666538; 3 more
- vacu: vacu<ND12> PMID:12136022
- tweek: tweek<1> (somatic clone) PMID:19640479; tweek<2> (somatic clone) PMID:19640479
- Hip14: Hip14<ex11> (pharate adult stage) PMID:18032660; Hip14<ex11> (somatic clone) PMID:18032660; Hip14<1> (somatic clone) PMID:18158335; 2 more
- unc-13: unc-13<P84200> (recessive) PMID:10526334; unc-13<B.CRISPR> (larval stage) PMID:33651992
- Piezo: Piezo<KO> PMID:22343891
- Drp1: Drp1<1>; Drp1<2>; Drp1<2> (adult stage) PMID:25313867
- rdgB: rdgB<9> PMID:25633995; rdgB<9> PMID:139462; rdgB<9> PMID:15883198; 6 more
- CG42795: blobby<null> (larval stage) PMID:39747038
- park: park<25> (larval stage, recessive) PMID:22215442
- Ca-alpha1D: Ca-α1D<X10> (P-stage, somatic clone) PMID:23722427
- Vha100-1 (Vacuolar H[+] ATPase 100kD subunit 1): Vha100-1<1> PMID:21331254; Vha100-1<2> (adult stage, somatic clone) PMID:29742016; Vha100-1<5> (somatic clone) PMID:15907473; 7 more
- Svip: Svip<KO> (adult stage, progressive) PMID:33479240
- Gr28b: Gr28b<MB03888> (adult stage) PMID:25739502; Gr28b<MB03888> (adult stage, drug conditional) PMID:25739502
- Fak: Fak<CG1> PMID:21515581
- cora: cora<14> (third instar larval stage) PMID:35394012; cora<k08713> PMID:16014728; cora<5> PMID:16014728
- fid: fid<KO> (larval stage) PMID:37642556
- PGRP-LC: PGRP-LC<ΔE> (third instar larval stage) PMID:26687223; PGRP-LC<2> (recessive, third instar larval stage) PMID:26687223
- Gr22e: Gr22e<LL05566> (adult stage) PMID:35346814; Gr22e<LL05566> (adult stage) PMID:29133786
- Tango14: Tango14<W276C> (dominant) PMID:38520610
- nompF: nompF<1> (recessive) PMID:10934246
- Dbp21E2: Dbp21E2<1> (adult stage, somatic clone) PMID:22794106
- Gr63a: Gr63a<1> (recessive) PMID:17167414
- nAChRalpha7 (nicotinic Acetylcholine Receptor alpha7): nAChRα7<PΔ14G> PMID:16494528; nAChRα7<PΔEY6> (dominant) PMID:16494528; nAChRα7<1> (dominant) PMID:16494528; 4 more
- Megf8: Megf8<HSC> (larval stage) PMID:35944997
- Rab3-GAP: Rab3-GAP<c04953> (chemical sensitive) PMID:21338884; Rab3-GAP<c04953> (third instar larval stage) PMID:23973209
- ppk26: ppk26<1> (larval stage, chemical conditional) PMID:41045928
- mGluR: mGluR<112b> PMID:21515581; mGluR<112b> PMID:19036865; mGluR<112b> PMID:15483129
- gb: gb<KG07905> (larval stage) PMID:17202478
- Ca-beta (Ca2+-channel-protein-beta-subunit): Ca-β<48> (P-stage, somatic clone) PMID:23722427; Ca-β<10> (P-stage, somatic clone) PMID:23722427; Ca-β<31-955> (adult stage); 1 more
- inaF-B (inaF-B): inaF-B<P106x> PMID:17968007
- Phm: Phm<k07623> (dominant, third instar larval stage) PMID:26237434
- rut: Adcy1<rut-1> (dominant, larval stage) PMID:38748250; Adcy1<unspecified> PMID:12040051; Adcy1<rut-1> PMID:10818133; 6 more
- Ir64a (Ionotropic receptor 64a): Ir64a<MB05283> (recessive) PMID:21085119
- Ace: Ace<j50> (dominant) PMID:14507965
- SLC5A11: SLC5A11<EY21708> (adult stage, nutrition conditional) PMID:27397890
- ct: ct<C145> (somatic clone) PMID:18820445
- torp (torpid): torp<1> (heat sensitive)
- slrp: slrp<4> PMID:2703940
- MetRS-m: MetRS-m<FB> (adult stage, somatic clone, conditional) PMID:22448145; MetRS-m<HV> (adult stage, somatic clone, conditional) PMID:22448145
- Cyp303a1: Cyp303a1<1> PMID:15327788; Cyp303a1<2> PMID:15327788
- Orai: Orai<EY09167> (recessive) PMID:26446229
- Ccn: Ccn<MI03160-TG4.un> (larval stage) PMID:36602539
- Ir56b: Ir56b<MB09950> (adult stage) PMID:38573740; Ir56b<MB09950> (adult stage) PMID:35294865; Ir56b<GAL4> (adult stage) PMID:35294865; 1 more
- kcc (kazachoc): kcc<MC262> (adult stage); kcc<KF262> (adult stage); kcc<DHS1> (recessive) PMID:16943550
- Galphas: Gαs<B19> PMID:15063169; Gαs<B19> PMID:12843294; Gαs<R60> (recessive) PMID:12843294
- fd3F: fd3F<1> (adult stage) PMID:22698283
- spin: spin<E14.1> (somatic clone) PMID:15998804; spin<N> (somatic clone) PMID:15998804; spin<11F5> (somatic clone) PMID:15998804
- AdoR: AdoR<1> (recessive, third instar larval stage) PMID:20371825
- Galphao: Gαo<EP2154> PMID:20940344; Gαo<NP3200> (dominant) PMID:20940344
- Pex7: Pex7<MI14471> (third instar larval stage) PMID:30389805
- FoxP: FoxP<5-SZ-3955> (adult stage) PMID:29706545; FoxP<GD4320> (adult stage) PMID:29706545
- Hsc70-4: Hsc70-4<03550> (larval stage) PMID:11395008; Hsc70-4<Δ19> (larval stage) PMID:11395008
- cv-c: cv-c<1> (dominant) PMID:21228159; cv-c<M62> (dominant) PMID:21228159; cv-c<C524> (dominant) PMID:21228159; 1 more
- P72: P72<P72> PMID:12196539
- Tak1: Tak1<179> (third instar larval stage) PMID:30344041; Tak1<2> (third instar larval stage) PMID:30344041
- rdgC: rdgC<306> PMID:15289614; rdgC<306> PMID:9235891; rdgC<unspecified> PMID:11754840; 1 more
- CG9313: CG9313<Z2-5863> (adult stage) PMID:22939627
- Syt1: Syt1<AD3> PMID:12467593; Syt1<AD4> PMID:11717347; Syt1<AD4> PMID:12467593; 8 more
- Obp49a: Obp49a<1> (adult stage) PMID:38278077; Obp49a<1> (adult stage) PMID:41192484
- Nrg: Nrg<l3> (heat sensitive) PMID:16401420; Nrg<849> PMID:16401420; Nrg<l4> (P-stage, somatic clone) PMID:25158855
- SH3PX1 (SH3 and PX domain containing 1): SH3PX1<C1> (third instar larval stage) PMID:30518551
- ppk16: ppk16<MB11536> (third instar larval stage) PMID:23973209; ppk16<166> (third instar larval stage) PMID:23973209
- Cln7: Cln7<84D> (third instar larval stage) PMID:31666534
- Vav: Vav<2> (dominant, larval stage) PMID:38748250
- Kap3: Kap3<V6> PMID:21233284; Kap3<V5> PMID:21233284; Kap3<V6> (recessive) PMID:14521834
- fh: fh<1> (adult stage, somatic clone) PMID:27343351
- Irk2: Irk2<KO> (adult stage, semidominant) PMID:38979912
- mnb: mnb<1> PMID:24977345; mnb<1> (larval stage) PMID:37436892
- lap: lap<sd-3> (somatic clone) PMID:14504225; lap<1> (third instar larval stage) PMID:12451127; lap<1> (larval stage, recessive) PMID:9883738
- unc: unc<25> (recessive) PMID:10934246; unc<27> PMID:8011334; unc<26> PMID:8011334
- Gr8a: Gr8a<1> (adult stage) PMID:22279227
- svp: svp<sd-27> (somatic clone) PMID:14504225; svp<sd-22> (somatic clone) PMID:14504225
- zyd: zyd<1> (third instar larval stage, heat sensitive) PMID:23325253
- EndoA: EndoA<EP927> (somatic clone) PMID:12196570; EndoA<EP927> (somatic clone) PMID:14627659; EndoA<Δ4> (adult stage, progressive, somatic clone, conditional) PMID:27720484; 6 more
- para (paralytic): para<R-C> (adult stage, dominant, heat sensitive) PMID:34475263; para<DS.S1231R> (chemical conditional) PMID:24805083; para<bss1> (adult stage) PMID:26771829; 28 more
- l(1)16Fe (lethal (1) 16Fe): l(1)16Fe<1> PMID:1899228; l(1)16Fe<1> PMID:2116353
- Or35a: Or35a<f02057> PMID:16162917
- PIP5K59B: PIP5K59B<18> (somatic clone) PMID:25633995; PIP5K59B<18> (adult stage) PMID:35277468
- Eb1: Eb1<04524> PMID:15591130
- Cerk: Cerk<1> PMID:19892737
- Ir76b: Ir76b<1> (adult stage); Ir76b<1> (adult stage) PMID:38573740; Ir76b<1> (adult stage) PMID:38278077; 6 more
- DopEcR: DopEcR<c02142> (adult stage) PMID:24130506
- sky: sky<2> (adult stage, somatic clone) PMID:25422373
- norpA: norpA<H52> (heat sensitive) PMID:8185954; norpA<H43> PMID:18579079; norpA<P16> PMID:18256265; 20 more
- heix: heix<AD172> (adult stage); heix<AR4710> (adult stage)
- comt: comt<1> (heat sensitive) PMID:11593041; comt<1> (heat sensitive) PMID:9852561; comt<DN48> (heat sensitive) PMID:11593041; 11 more
- dao: dao<g1> (heat sensitive) PMID:20212103
- iPLA2-VIA: iPLA2-VIA<Δ192> (adult stage, progressive) PMID:29909971; iPLA2-VIA<null> (third instar larval stage) PMID:31548400; iPLA2-VIA<Δ174> (adult stage, progressive) PMID:29909971
- Nf1: Nf1<E2> (larval stage) PMID:23175848
- Atg1: Atg1<3> (recessive) PMID:19144852; Atg1<UAS.cTa> (recessive) PMID:19144852
- toi: toi<1> (recessive) PMID:19543525
- Rbp: Rbp<STOP1> (larval stage) PMID:22174254; Rbp<STOP2> (larval stage) PMID:22174254; Rbp<STOP3> (larval stage) PMID:22174254; 1 more
- Ir94f: Ir94f<MI00928> (adult stage) PMID:38278077
- GluClalpha: GluClα<unedited> PMID:39231215
- Arr2: Arr2<arr2> PMID:18786361; Arr2<5> PMID:16314566; Arr2<5> PMID:17110341; 8 more
- Gr22f: Gr22f<1> (adult stage) PMID:29133786
- dlg1: dlg1<6> PMID:8893021; dlg1<7> PMID:17224403; dlg1<14> PMID:8893021; 1 more
- sd-14 (sd-14): sd-14<9> (somatic clone) PMID:14504225
- Shawn: Shawn<2> (adult stage, somatic clone) PMID:26865615; Shawn<1> (adult stage, somatic clone) PMID:26865615
- Pdha: Pdha1<21A> (adult stage, somatic clone) PMID:26176594; Pdha1<21A> (adult stage, somatic clone, conditional) PMID:26176594
- CrebB: CrebB<b.hs> PMID:8893024
- trpl: trpl<MB03075> (adult stage) PMID:24013593; trpl<302> (adult stage) PMID:24013593; trpl<302> (adult stage) PMID:22939627; 4 more
- DAT: DAT<fmn> PMID:26687359
- Mppe: Mppe<e02905> (adult stage) PMID:21804530
- tous: tous<MB01614> (adult stage) PMID:22939627
- Sox15: Sox15<4AA> (adult stage) PMID:19232522
- Hypnos-1: Hypnos-1<N> (adult stage, dominant) PMID:9380715
- ben: ben<1> PMID:18716220
- pnut: pnut<XP> (adult stage, dominant) PMID:35277468
- stan: stan<KS164> (adult stage)
- Raf: rafl<1> (recessive) PMID:19543525
- Rab27: Rab27<Gal4-KO> (adult stage) PMID:33666175
- for: for<lsR92> (larval stage) PMID:10493773; for<R> (larval stage) PMID:10493773; for<s2> (larval stage) PMID:10493773; 1 more
- TBPH (TAR DNA-binding protein-43 homolog): TBPH<G2> (larval stage) PMID:28847811; TBPH<DD96> (adult stage) PMID:23307927
- Pld: Pld<null> PMID:15883198
- Rh3: Rh3<Rh1+3> PMID:18786361
- Act57B: Act57B<E84K> (third instar larval stage) PMID:25066865
- ktub: ktub<G> (adult stage) PMID:24068974; ktub<1> (adult stage) PMID:24068974
- Sod1: Sod1<n1> (larval stage) PMID:34027314; Sod1<null> (adult stage) PMID:34027314; Sod1<n1> (adult stage) PMID:34876473
- Swg: Swg<X118> (recessive) PMID:15051736
- Gprk1: Gprk1<K220R.hs.Tag:MYC> (heat sensitive) PMID:15289614; Gprk1<hs.PL> (heat sensitive) PMID:15289614
- aln: aln<1> (adult stage, light conditional) PMID:37217484; aln<2> (adult stage, light conditional) PMID:37217484; aln<Δ-Gal4> (adult stage, light conditional) PMID:37217484
- CG13392: Tmem126<AX372> (adult stage); Tmem126<17-1362> (adult stage); Tmem126<39-565> (adult stage)
- iav (inactive): iav<hypoB-1> (third instar larval stage) PMID:25451193; iav<3621> PMID:19666538
- Rh6: Rh6<1> (adult stage) PMID:22939627; Rh6<1> (adult stage) PMID:31447373
- ATP8B: ATP8B<f05203> PMID:24821794; ATP8B<1> PMID:24821794; ATP8B<3> PMID:24821794; 5 more
- stops: stops<1> PMID:18184564; stops<1> (somatic clone) PMID:18184564; stops<KG09937> (somatic clone) PMID:18184564
- Ppt1: Ppt1<A179T> PMID:24091420
- kis: kis<k13416> (third instar larval stage) PMID:25412171
- unc-104: unc-104<52> (somatic clone) PMID:17643120; unc-104<116> (somatic clone) PMID:17643120; unc-104<160> (somatic clone) PMID:17643120; 3 more
- acj6: acj6<6> (somatic clone) PMID:12553905; acj6<3> (recessive) PMID:10069339; acj6<1> (recessive) PMID:2510161; 4 more
- S6k: S6k<l-1> (third instar larval stage) PMID:21930778
- fzr: fzr<B> (adult stage, somatic clone - tissue specific) PMID:34788397; fzr<A> (adult stage, somatic clone - tissue specific) PMID:34788397
- Gr5a: Gr5a<ΔEP19> PMID:11704765; Gr5a<ΔEP5> PMID:11704765; Gr5a<ΔEP5> (adult stage) PMID:17988633
- dia: dia<5> (dominant) PMID:19102128
- Lar: Lar<OD16> PMID:9169841; Lar<5.5> PMID:9169841; Lar<13.2> PMID:11931739; 2 more
- CaMKII: CaMKII<stopw+> (third instar larval stage) PMID:28954869
- porin (porin): porin<G2294> (recessive) PMID:17525991; porin<k05123> (adult stage, somatic clone) PMID:26659849; porin<Rev8> (larval stage) PMID:20110367
- sosie: sosie<MB03846> (adult stage) PMID:22939627
- Nlg1: Nlg1<Δ46> PMID:22954894
- chico: chico<1> (adult stage, recessive) PMID:21464442
- Nlg2: Nlg2<CL2> (third instar larval stage) PMID:23136438; Nlg2<KO70> (third instar larval stage) PMID:23136438; Nlg2<KO70> (larval stage) PMID:37853189; 2 more
- Lrrk: Lrrk<e03680> (third instar larval stage) PMID:22998870; Lrrk<e03680> PMID:21159966; Lrrk<ex1> (adult stage) PMID:26727265; 2 more
- inaB: inaB<1> PMID:12196539
- Ada2b: Ada2b<1> (larval stage) PMID:31810838
- Ir67a: Ir67a<MI11288> (adult stage) PMID:41192484
- Rab6: Rab6<EP2397> (adult stage, somatic clone) PMID:26659849; Rab6<ninaE.PS> PMID:9685396; Rab6<N125I.ninaE> PMID:9685396; 2 more
- e: e<mCherry.X> (adult stage) PMID:36288320; e<1> PMID:24550312; e<11> PMID:15878647; 1 more
- snRNP-U1-70K: snRNP-U1-70K<2> (adult stage, dominant) PMID:31597093
- Rh7: Rh7<1> (adult stage) PMID:28489826
- nompI: nompI<1> (recessive) PMID:10934246
- Syt7: Syt7<M1> (larval stage, semidominant) PMID:32343229
- kdn: Cs1<PC64> PMID:7643221; Cs1<16A> (adult stage, somatic clone) PMID:26176594; Cs1<16A> (adult stage, somatic clone, conditional) PMID:26176594
- Ras85D (Ras oncogene at 85D): Ras85D<12a> PMID:9115204
- Dhc36C: Dhc36C<LA00085> (adult stage) PMID:22939627
- alka: alka<1> (adult stage) PMID:36941450
- Atg6: Atg6<1> (adult stage, somatic clone - tissue specific) PMID:32165611
- nob: nob<KS49> (adult stage) PMID:8126596
- 14-3-3zeta: 14-3-3ζ<7BL> PMID:9292728; 14-3-3ζ<12BL> PMID:9292728; 14-3-3ζ<P1188> PMID:9292728; 1 more
- Mon1: Mon1<Δ181> (third instar - cleared gut stage) PMID:32658990
- Fas2: Fas2<e76> PMID:15976083; Fas2<EB112> PMID:12151538
- Balat: Balat<mCherry> (adult stage) PMID:28806173; Balat<2> (adult stage) PMID:28806173; Balat<1> (adult stage) PMID:28806173
- ken: ken<1> (adult stage) PMID:16879616
- gl: gl<3> (adult stage) PMID:22939627
- Cnx99A: Cnx99A<1> PMID:16423697
- Marf: Marf<B> (adult stage, somatic clone) PMID:25313867; Marf<E> (larval stage) PMID:25313867; Marf<C> (adult stage, somatic clone) PMID:25313867; 5 more
- rdhB: rdhB<1> PMID:22399771; rdhB<1> PMID:31447373
- Mctp (Multiple C2 domain and transmembrane region protein): Mctp<e00415> (third instar larval stage) PMID:28485711; Mctp<OG9> (third instar larval stage) PMID:28485711; Mctp<MI02901> (third instar larval stage) PMID:28485711
- Ir25a: Ir25a<2> PMID:21220098; Ir25a<2> (adult stage, heat sensitive) PMID:26580016; Ir25a<2> (adult stage) PMID:38573740; 3 more
- Dscam1: Dscam1<+t73.3> (larval stage) PMID:29196216; P270<P270> PMID:12196539
- Pph13: Pph13<hazy> PMID:12900454
- Prm: Prm<S18A.cLa> PMID:16020538; Prm<S-A3.cLa> PMID:16020538; Prm<S-A4.cLa> PMID:16020538
- Ir8a: Ir8a<1> PMID:21220098
- Dhc1: Dhc1<1> (larval stage) PMID:33570705; Dhc1<KG02504> (adult stage) PMID:22939627
- Cds: Cds<1> PMID:18760696; Cds<1> PMID:7816135
- Gbeta76C: Gβ76C<1> PMID:12441057; Gβ76C<1> PMID:16260498; Gβ76C<2> PMID:16260498
- P316: P316<P316> PMID:12196539
- Dyrk2: Dyrk2<1w17> (adult stage) PMID:24146926
- stnA: stnA<12> PMID:10407025; stnA<15> PMID:9822725; stnA<6> PMID:6418384; 3 more
- dysc: dysc<c03838> (third instar larval stage) PMID:25359729; dysc<s168> (adult stage) PMID:22532808
- Cmtr1: Cmtr1<13A> (third instar larval stage) PMID:35260552
- Lrpprc2: Lrpprc2<E> (adult stage, progressive, somatic clone, conditional) PMID:26176594; Lrpprc2<A> (adult stage, progressive, somatic clone, conditional) PMID:26176594; Lrpprc2<E> (adult stage, somatic clone, conditional) PMID:26176594; 3 more
- Trpml: Trpml<1> (third instar larval stage) PMID:19041749
- Fbxl4: Fbxl4<Δ45> (adult stage) PMID:29174887
- HDAC6: HDAC6<KO> PMID:24981865
- cmpy: cmpy<Δ8> (larval stage) PMID:25453556
- Rim: Rim<103> (third instar larval stage) PMID:23175813; Rim<MB07541> (third instar larval stage) PMID:23175813; Rim<C165> (third instar larval stage) PMID:23175813; 1 more
- fusl: fusl<1> PMID:18385325
- Neto: Neto<109> (third instar larval stage) PMID:22499592; Neto<203> PMID:25905467; Neto<204> PMID:25905467
- pum (pumilio): pum<02003> PMID:12136020; pum<bem> PMID:15470135; pum<bem> PMID:8592271; 1 more
- ppk11: ppk11<MB02012> (third instar larval stage) PMID:23973209; ppk11<f02053> (third instar larval stage) PMID:23973209
- ThrRS: ThrRS<41-252> (adult stage)
- EMC6: EMC6<N10> (adult stage, somatic clone) PMID:31263175
- rho-7: rho-7<pΔ1> PMID:16713954
- jeb: jeb<k05644> PMID:20876658
- ACOX1: Acox1<CR00998-TG4.1> (adult stage, progressive) PMID:32169171
- lace: lace<k05305> (larval stage) PMID:29761896
- stau: stau<1> (third instar larval stage) PMID:35394012
- Pink1: Pink1<B9> PMID:24652937; Pink1<B9> (adult stage) PMID:24009736; Pink1<B9> (adult stage) PMID:28435104; 1 more
- sd-3: sd-3<32> (somatic clone) PMID:14504225; sd-3<26> (somatic clone) PMID:14504225; sd-3<10> (somatic clone) PMID:14504225; 1 more
- Sec15: Sec15<2> (somatic clone) PMID:15848801; Sec15<1> (somatic clone) PMID:15848801
- Exn: Exn<EY01953> (recessive, third instar larval stage) PMID:19249276
- inaE: inaE<xl18> (somatic clone) PMID:18579079; inaE<N125> PMID:18579079; inaE<xl15> (somatic clone) PMID:18579079; 1 more
- CG11155: ukar<CR70473-TG4.1> (larval stage) PMID:38569548; ukar<null> (larval stage) PMID:38569548
- tko: tko<25t> PMID:7643221; tko<25t> (adult stage) PMID:15312786
- elav: elav<19> PMID:3935768; elav<19> (heat sensitive) PMID:2703940
- nrv3: nrv3<15> (conditional) PMID:24003166
- rol: rol<1>
- Atpalpha: Atpα<2206> PMID:7643221; Atpα<2206> PMID:15281071; Atpα<DTS1> (heat sensitive) PMID:12598616
- drosha: drosha<W1123X> (adult stage, somatic clone - tissue specific) PMID:35405010; drosha<15N1> (adult stage, somatic clone) PMID:21947201
- pinta: pinta<1> PMID:15917458; pinta<1> PMID:31447373
- raw: raw<dcp-1> (third instar larval stage, conditional) PMID:31492772
- alpha-Spec: α-Spec<rg41> PMID:11404407
- Dop1R1: Dop1R1<attP> PMID:26687359
- be: be<P1> (recessive) PMID:19144841
- t: t<42A> PMID:16299587; t<1> (adult stage, somatic clone) PMID:26713872; t<GG01557> PMID:16299587; 7 more
- fur: fur<1> PMID:1653316
- Or47b: Or47b<unspecified> (adult stage) PMID:31492805
- Snap25 (Synaptosomal-associated protein 25kDa): Snap25<124> PMID:12242238; Snap25<ts> (heat sensitive) PMID:19706552; Snap25<ts> (heat sensitive) PMID:21606364; 1 more
- CarT: CarT<16B> PMID:26653853; CarT<1> (adult stage) PMID:26713872; CarT<2> (adult stage) PMID:26713872; 4 more
- CASK (CASK): CASK<X-307> (dominant, late third instar larval stage) PMID:19379781
- Pka-C1: Pka-C1<X4> PMID:10818133; Pka-C1<X4> (recessive) PMID:11287463
- NPFR: NPFR<c01896> (adult stage) PMID:28476120
- Vha68-1: Vha68-1<1> (adult stage, somatic clone) PMID:29742016
- wtrw: wtrw<E754K> (adult stage) PMID:22939627
- shv: shv<1> (third instar larval stage) PMID:28219985
- Ubqn: Ubqn<1> (adult stage, progressive) PMID:30804504
- Calx: Calx<E> PMID:15694324; Calx<A> PMID:15694324; Calx<D> PMID:15694324; 3 more
- Mmp2: Mmp2<DG24601> (adult stage, somatic clone) PMID:26659849
- sicily: sicily<A> (progressive, somatic clone) PMID:23509070; sicily<7E> (adult stage, progressive, somatic clone) PMID:26176594; sicily<7E> (adult stage, somatic clone, conditional) PMID:26176594; 6 more
- Gad1: Gad1<G373S> (embryonic stage, recessive) PMID:10939332; Gad1<L352F> (embryonic stage, recessive) PMID:10939332; Gad1<L352F> PMID:11753421
- beta-Spec: β-Spec<em21> PMID:11404407; β-Spec<em6> PMID:11404407
- rdgA: rdgA<3>; rdgA<6> PMID:18579079; rdgA<1> PMID:18448651; 4 more
- cac: cac<S> PMID:10864946; cac<NT27> PMID:19004991; cac<TS3> PMID:19004991; 25 more
- nemy (no extended memory): nemy<45> (third instar larval stage) PMID:26237434; nemy<26.2> (third instar larval stage) PMID:26237434
- Got2: Got2<nJ> PMID:11753421
- P61: P61<P61> PMID:12196539
- stj: stj<DD106> (somatic clone) PMID:18171920; stj<DD173> (somatic clone) PMID:18171920; stj<DD174> (somatic clone) PMID:18171920; 6 more
- Syt4: Syt4<BA1> (third instar larval stage) PMID:26590346; Syt4<BA1> PMID:19822673
- mTor: mTor<ΔP> (adult stage, somatic clone) PMID:26812014
- jus (julius seizure): jus<iso7.8> (adult stage) PMID:15312786; jus<iso7.8> (adult stage) PMID:26771829; jus<unspecified> (semidominant) PMID:12454073; 6 more
- twy: twy<m2> (third instar larval stage) PMID:34357392
- Ance-3: Ance-3<3> (adult stage) PMID:37283550
- Pi3K92E: Pi3K92E<5W3> (adult stage, recessive) PMID:21464442; Pi3K92E<2H1> (adult stage, recessive) PMID:21464442
- w: w<1118> (adult stage) PMID:29354028
- Ipp: Ipp<1> PMID:9655509
- Atg7: Atg7<d4> (adult stage, somatic clone - tissue specific) PMID:32165611
- wrd: wrd<104> (larval stage, recessive) PMID:16957085
- SK: SK<1> PMID:21957252
- vam: vam<KS74>
- oc: oc<XG2A> (progressive, somatic clone) PMID:25259927
- Or83c: Or83c<MB11142> (adult stage) PMID:31492805; Or83c<MB11142> PMID:24623773
- Orco: Orco<2> PMID:24623773; Orco<unspecified> (first instar larval stage) PMID:23055825; Orco<1> (adult stage) PMID:27686128; 5 more
- laza: laza<1> PMID:16513351; laza<2> PMID:16513351
- GluRIIB: GluRIIB<unspecified> PMID:15157422; GluRIIB<Mhc.Tag:MYC> (larval stage) PMID:11748137; GluRIIB<SP5> (larval stage) PMID:37436892
- vls: val<1> PMID:19543525
- ifc: ifc<KO> (adult stage, progressive, somatic clone, conditional) PMID:28507162; ifc<KG00418> (adult stage, somatic clone) PMID:26659849
- uncl (uncoordinated-like): uncl<unspecified> PMID:10934246; uncl<8K> PMID:8011334
- EMC7: EMC7<1> (adult stage, somatic clone) PMID:31263175
- Ggamma30A: Gγ30A<C69G.ninaE.Tag:MYC> PMID:15205461
- inaC: inaC<2> (semidominant) PMID:18256265; inaC<2> PMID:8510756; inaC<2> PMID:9651370; 4 more
- DCTN2-p50: DCTN2-p50<k16109> (adult stage, somatic clone) PMID:26659849
- Fife: Fife<ex1027> (third instar larval stage) PMID:23197698; Fife<ex1027> (third instar larval stage) PMID:27998991; Fife<AC> (third instar larval stage) PMID:27998991
- ninaD (neither inactivation nor afterpotential D): ninaD<2> PMID:15917458; ninaD<2> PMID:14982930
- Camta: Camta<tes-2> PMID:17110341; Camta<tes-1> PMID:17110341
